Disease: mitochondrial complex V (ATP synthase) deficiency nuclear type 5
Species: Xenopus tropicalis
Database: Alliance of Genome Resources disease annotations
Description: A mitochondrial complex V (ATP synthase) deficiency that has material basis in homozygous mutation in the ATP5F1D gene on chromosome 19p13.3.
Identifier: DOID:0070463
Synonyms: ATP5F1D-RELATED CONDITION; MC5DN5; MITOCHONDRIAL COMPLEX V (ATP SYNTHASE) DEFICIENCY, ATP5F1D TYPE
Parent terms: is a autosomal recessive disease; is a mitochondrial complex V (ATP synthase) deficiency
Evidence codes: IEA electronic annotation

Associated genes (1):
- atp5f1d (ATP synthase F1 subunit delta): implicated via orthology, IEA based on ATP5F1D (Hsa), ATPsynδ (Dme)
